Organism: Homo sapiens
Source: Rat Genome Database disease ontology annotations
Evidence codes: IAGP association of genotype and phenotype

Genes annotated directly (1):
- PPIP5K2 (diphosphoinositol pentakisphosphate kinase 2): IAGP from ClinVar; IAGP from OMIM

Disease: autosomal recessive nonsyndromic deafness 100
An autosomal recessive nonsyndromic deafness characterized by prelingual onset of profound sensorineural deafness without vestibular involvement that has material basis in homozygous or compound heterozygous mutation in the PPIP5K2 gene on chromosome 5q21.1.
Identifier: DOID:0111638
Synonyms: autosomal recessive deafness 100; DFNB100; HEARING LOSS, AUTOSOMAL RECESSIVE 100; PPIP5K2-RELATED CONDITION
Parent terms: is a autosomal recessive nonsyndromic deafness
